# CP6

Organism: Caenorhabditis elegans
Source: Alliance of Genome Resources curated wild-type expression

Male specific motor neuron in ventral cord

Genes expressed here (4):
- srj-22 (Serpentine Receptor, class J): (Nematoda Life Stage, in situ reporter) PMID:29293491
- tph-1 (Biopterin-dependent aromatic amino acid hydroxylase family profile domain-containing protein): (Nematoda Life Stage, in situ reporter) PMID:33378642
- bas-1 (Aromatic-L-amino-acid decarboxylase): (Nematoda Life Stage, in situ reporter) PMID:15287963
- srj-21 (Serpentine Receptor, class J): (Nematoda Life Stage, in situ reporter) PMID:29293491

Identifier: WBbt:0004891
Parent terms: is a CP neuron; is a serotonergic neuron
